Organism: Homo sapiens
Source: miEAA, miRBase Seed family mature

microRNAs (1):
- hsa-miR-7160-5p

microRNA set: GCUGAGG
